microRNA set: Ubr4
Species: Mus musculus
Database: miEAA, NPInter mature

microRNAs (2):
mmu-miR-1949, mmu-miR-6240
